Compound: PD182303
Species: Homo sapiens
Database: Probes & Drugs

Targets (4):
- OPRD1 (opioid receptor delta 1): cellular pActivity 4.48
- OPRK1 (opioid receptor kappa 1): cellular pActivity 5.38
- OPRL1 (opioid related nociceptin receptor 1): cellular pActivity 6.49
- OPRM1 (opioid receptor mu 1): cellular pActivity 5.2
